Gene list: kinetochore organization (GO:0051383)
Species: Drosophila melanogaster
Database: FlyEnrichr library GO Biological Process GeneRIF
Set type: genes linked to the term through PubMed papers that mention both

Genes (9):
192347, cal1, Cenp-C, chb, cid, Hsp83, Kebab, polo, Sgt1
